Organism: Homo sapiens
Source: miEAA, NPInter mature

microRNAs (4):
hsa-miR-1229-3p, hsa-miR-125a-3p, hsa-miR-1285-5p, hsa-miR-15b-5p

microRNA set: COIL
